Organism: Homo sapiens
Source: miEAA, miRBase Seed family mature

microRNAs (1):
- hsa-miR-192-3p

microRNA set: UGCCAAU
